abnormal drinking behavior
Mus musculus, Mouse Genome Informatics, Mammalian Phenotype annotations of single-gene genotypes

an altered pattern of fluid consumption or altered preference for particular fluids

Identifier: MP:0001422
Synonyms: abnormal drinking behaviour
Parent terms: is a abnormal consumption behavior
Child terms with annotated genes: abnormal liquid preference (32); abnormal alcohol consumption (35); adipsia (1); hyperdipsia (2); hypodipsia (2); abnormal fluid intake (136)

Genes whose perturbation gives this phenotype (8):
- Neurod4 (neurogenic differentiation 4): Neurod4<tm1Kag>/Neurod4<tm1Kag> PMID:11032813
- Oxt (oxytocin): Oxt<tm1Wsy>/Oxt<tm1Wsy> PMID:11573985
- Ptgs1 (prostaglandin-endoperoxide synthase 1): Ptgs1<tm1Unc>/Ptgs1<tm1Unc> PMID:12183660
- Ptgs2 (prostaglandin-endoperoxide synthase 2): Ptgs2<tm1Unc>/Ptgs2<tm1Unc> PMID:12183660
- Sct (secretin): Sct<tm1.1Bkcc>/Sct<tm1.1Bkcc> PMID:20739612
- Sctr (secretin receptor): Sctr<tm1Bkcc>/Sctr<tm1Bkcc> PMID:20739612
- Trpv4 (transient receptor potential cation channel, subfamily V, member 4): Trpv4<tm1Rck>/Trpv4<tm1Rck> PMID:14581612
- Ucn2 (urocortin 2): Ucn2<tm1Pbl>/Ucn2<tm1Pbl> PMID:16707802

Further genes annotated to more specific terms (151):
Acads, Ace, Adcy6, Adm, Adora2a, Afmid, Agpat2, Agrp, Agt, Agtr1a, Agtr2, Akr1b1, Aldh2, Alk, Alkal2, Aplnr, Apoe, Aprt, Aqp2, Aqp3, Arhgap17, Atp6v0a4, Avp, Avpr2, Bnc2,
Brs3, Bscl2, Cacna1b, Cckbr, Ccl2, Ccl3, Ccr2, Ccr5, Cd63, Cdk4, Cep290, Chrm3, Chrm5, Cisd2, Cldn17, Cln3, Col4a4, Crhr1, cri, Ctsa, Cyp11b2, Dbnl, Disc1, Dnajc30, Drd2,
Drd3, Elapor1, Epm2a, Eps8, Faah, Fgf10, Fmr1, Fxyd4, Gabra5, Gabrb1, Gdf15, Gfra2, Glis2, Gm26330, Gm41261, Gnas, Gpr26, Gria3, Grin1, Grm5, Grn, Hax1, Hif1an, Hnf4g, Hprt1,
Htr1b, Iglon5, Ins2, Irs2, Itpr3, Kcnj1, Lclat1, Lepr, Manf, Mapt, Mark4, Mchr1, Mmp17, Mpdz, Mtss1, Myc, Myh1, Myo7a, Nedd4l, nmf253, Nos1, Npr3, Npy1r, Npy2r, Npy4r,
Nr1h4, Opn3, Pdss2, Phgdh, Phospho1, Pomc, Pou2f3, Pparg, Ppp1r1b, Prkcg, Prokr1, Psap, Ptger1, Ren1, Scarb2, Scd1, Scube3, Setd1a, Sirt1, Slc12a1, Slc14a1, Slc14a2, Slc16a10, Slc18a2, Slc29a1,
Slc2a9, Slc5a2, Slc6a1, Slitrk2, Stub1, Synm, Taok2, Tgfb1, Tm4sf5, tmgc49, tmgc50, tmgc55, tmgc7, Trib2, Trim37, Trpv1, Trpv5, Ube2j1, Umod, Unc5c, Unc79, Uox, urehr1, Vamp8, Vdr,
Wnt10a
